postsynapse organization
Canis lupus familiaris, Gene Ontology annotations

A process that is carried out at the cellular level which results in the assembly, arrangement of constituent parts, or disassembly of a postsynapse.

Identifier: GO:0099173
Synonyms: postsynapse development; postsynapse organisation
Parent terms: is a cellular component organization; part of synapse organization
Child terms with annotated genes: postsynaptic membrane organization (11); dendritic spine organization (11); postsynapse assembly (13); postsynaptic specialization organization (25); postsynaptic cytoskeleton organization (12)
Aspect: biological process
Evidence codes: IEA electronic annotation

Genes annotated directly: involved in, IEA (4):
- WASF2 (WASP family member 2)
- ADAM10 (ADAM metallopeptidase domain 10)
- ITGA3 (integrin subunit alpha 3)
- DVL1 (dishevelled segment polarity protein 1)

Further genes annotated to more specific terms (51):
A0A8I3NGQ0 ACTBL2 ACTG1 ACTL8 C1QL2 C1QL3 CADM1 CDC42 CHRNA7 CHRNB1 CNKSR2 CRKL CSMD2 CTNND2 DBNL DLG1 DLG3 DLG4 DOCK10 EPHB1 EPHB3 EZR GPHN INA INSYN1
LGMN LHFPL4 LRP4 LRRC4 MUSK MYO9A NEFH NEFL NLGN1 NLGN2 NRXN2 NRXN3 NTNG2 PICK1 PRICKLE1 RAC3 RAPSN SH3GL2 SHANK1 SHANK3 SRCIN1 SYNGAP1 TANC2 TMEM108 ZDHHC12
ZNF365
